endometrial carcinoma
Danio rerio, Alliance of Genome Resources disease annotations

A endometrial cancer that is located in the tissue lining the uterus.

Identifier: DOID:2871
Synonyms: carcinoma of endometrium; carcinoma of the endometrium; endometrial carcinomas; endometrioid carcinoma of female reproductive system; endometrium carcinoma; endometrium carcinomas
Parent terms: is a endometrial cancer; is a carcinoma
Child terms with annotated genes: Endometrioid Carcinomas (29)
Evidence codes: IEA electronic annotation

Associated genes (100):
- wnt2 (wingless-type MMTV integration site family member 2): marker via orthology, IEA based on WNT2 (Hsa)
- daxx (death domain associated protein): marker via orthology, IEA based on DAXX (Hsa)
- esr1 (estrogen receptor 1): marker via orthology, IEA based on ESR1 (Hsa)
- si:dkey-30c15.12 (si:dkey-30c15.12): marker via orthology, IEA based on CDH1 (Hsa)
- birc5a (baculoviral IAP repeat containing 5a): marker via orthology, IEA based on BIRC5 (Hsa)
- prkcaa (protein kinase C, alpha, a): marker via orthology, IEA based on PRKCA (Hsa)
- gsk3ba (glycogen synthase kinase 3 beta, genome duplicate a): marker via orthology, IEA based on GSK3B (Hsa)
- aurka (aurora kinase A): marker via orthology, IEA based on AURKA (Hsa)
- hdac3 (histone deacetylase 3): marker via orthology, IEA based on HDAC3 (Hsa)
- inha (inhibin subunit alpha): marker via orthology, IEA based on INHA (Hsa)
- smad4b (SMAD family member 4b): implicated via orthology, IEA based on SMAD4 (Hsa) | marker via orthology, IEA based on SMAD4 (Hsa)
- jun (Jun proto-oncogene, AP-1 transcription factor subunit): marker via orthology, IEA based on JUN (Hsa)
- areg (amphiregulin): marker via orthology, IEA based on AREG (Hsa)
- ca9 (carbonic anhydrase 9): marker via orthology, IEA based on CA9 (Hsa)
- ccne1 (cyclin E1): marker via orthology, IEA based on CCNE1 (Hsa)
- st14a (ST14 transmembrane serine protease matriptase a): marker via orthology, IEA based on ST14 (Hsa)
- chek2 (checkpoint kinase 2): implicated via orthology, IEA based on CHEK2 (Hsa)
- wif1 (wnt inhibitory factor 1): marker via orthology, IEA based on WIF1 (Hsa)
- ptena (phosphatase and tensin homolog A): implicated via orthology, IEA based on PTEN (Hsa)
- timp4.1 (TIMP metallopeptidase inhibitor 4, tandem duplicate 1): marker via orthology, IEA based on TIMP4 (Hsa)
- egfra (epidermal growth factor receptor a (erythroblastic leukemia viral (v-erb-b) oncogene homolog, avian)): marker via orthology, IEA based on EGFR (Hsa)
- pdgfra (platelet-derived growth factor receptor, alpha polypeptide): marker via orthology, IEA based on PDGFRA (Hsa)
- egfrb (epidermal growth factor receptor b (erythroblastic leukemia viral (v-erb-b) oncogene homolog, avian)): marker via orthology, IEA based on EGFR (Hsa)
- grb2a (growth factor receptor bound protein 2a): marker via orthology, IEA based on GRB2 (Hsa)
- ncoa1 (nuclear receptor coactivator 1): marker via orthology, IEA based on NCOA1 (Hsa)
- timp2a (TIMP metallopeptidase inhibitor 2a): marker via orthology, IEA based on TIMP2 (Hsa)
- atp7b (ATPase copper transporting beta): marker via orthology, IEA based on ATP7B (Hsa)
- cd82b (CD82 molecule b): marker via orthology, IEA based on CD82 (Hsa)
- nkx2-1 (NK2 homeobox 1): implicated via orthology, IEA based on NKX2-1 (Hsa)
- hrasa (HRas proto-oncogene, GTPase a): marker via orthology, IEA based on HRAS (Hsa)
- lnpep (leucyl and cystinyl aminopeptidase): marker via orthology, IEA based on LNPEP (Hsa)
- timp2b (TIMP metallopeptidase inhibitor 2b): marker via orthology, IEA based on TIMP2 (Hsa)
- cdkn1ba (cyclin dependent kinase inhibitor 1Ba): marker via orthology, IEA based on CDKN1B (Hsa)
- ptenb (phosphatase and tensin homolog B): implicated via orthology, IEA based on PTEN (Hsa)
- erbb4a (erb-b2 receptor tyrosine kinase 4a): marker via orthology, IEA based on ERBB4 (Hsa)
- timp4.2 (TIMP metallopeptidase inhibitor 4, tandem duplicate 2): marker via orthology, IEA based on TIMP4 (Hsa)
- bsg (basigin): marker via orthology, IEA based on BSG (Hsa)
- inhbab (inhibin subunit beta Ab): marker via orthology, IEA based on INHBA (Hsa)
- cd82a (CD82 molecule a): marker via orthology, IEA based on CD82 (Hsa)
- cdk2 (cyclin dependent kinase 2): marker via orthology, IEA based on CDK2 (Hsa)
- ptgs1 (prostaglandin-endoperoxide synthase 1): marker via orthology, IEA based on PTGS1 (Hsa)
- ywhaqb (tyrosine 3-monooxygenase/tryptophan 5-monooxygenase activation protein, theta polypeptide b): marker via orthology, IEA based on SFN (Hsa)
- fgf7 (fibroblast growth factor 7): marker via orthology, IEA based on FGF7 (Hsa)
- kdr (kinase insert domain receptor (a type III receptor tyrosine kinase)): marker via orthology, IEA based on KDR (Hsa)
- ctnnb1 (catenin beta 1): implicated via orthology, IEA based on CTNNB1 (Hsa)
- mapk1 (mitogen-activated protein kinase 1): marker via orthology, IEA based on MAPK1 (Hsa)
- bmp4 (bone morphogenetic protein 4): marker via orthology, IEA based on BMP4 (Hsa)
- smad4a (SMAD family member 4a): marker via orthology, IEA based on SMAD4 (Hsa) | implicated via orthology, IEA based on SMAD4 (Hsa)
- mmp9 (matrix metallopeptidase 9): marker via orthology, IEA based on MMP9 (Hsa)
- cdkn1bb (cyclin dependent kinase inhibitor 1Bb): marker via orthology, IEA based on CDKN1B (Hsa)
- kiss1 (KiSS-1 metastasis suppressor): marker via orthology, IEA based on KISS1 (Hsa)
- braf (B-Raf proto-oncogene, serine/threonine kinase): implicated via orthology, IEA based on BRAF (Hsa)
- erbb4b (erb-b2 receptor tyrosine kinase 4b): marker via orthology, IEA based on ERBB4 (Hsa)
- wnt5a (wingless-type MMTV integration site family, member 5a): marker via orthology, IEA based on WNT5A (Hsa)
- runx3 (RUNX family transcription factor 3): implicated via orthology, IEA based on RUNX3 (Hsa)
- pdgfrb (platelet-derived growth factor receptor, beta polypeptide): marker via orthology, IEA based on PDGFRB (Hsa)
- ctnnb2 (catenin, beta 2): implicated via orthology, IEA based on CTNNB1 (Hsa)
- dnmt1 (DNA methyltransferase 1): marker via orthology, IEA based on DNMT1 (Hsa)
- st14b (ST14 transmembrane serine protease matriptase b): marker via orthology, IEA based on ST14 (Hsa)
- ywhaqa (tyrosine 3-monooxygenase/tryptophan 5-monooxygenase activation protein, theta polypeptide a): marker via orthology, IEA based on SFN (Hsa)
- sparc (secreted protein, acidic, cysteine-rich (osteonectin)): implicated via orthology, IEA based on SPARC (Hsa)
- prkcab (protein kinase C, alpha, b): marker via orthology, IEA based on PRKCA (Hsa)
- erbb3a (erb-b2 receptor tyrosine kinase 3a): marker via orthology, IEA based on ERBB3 (Hsa)
- cdh1 (cadherin 1, type 1, E-cadherin (epithelial)): marker via orthology, IEA based on CDH1 (Hsa)
- apc (APC regulator of WNT signaling pathway): implicated via orthology, IEA based on APC (Hsa)
- ptk2aa (protein tyrosine kinase 2aa): marker via orthology, IEA based on PTK2 (Hsa)
- eno2 (enolase 2): marker via orthology, IEA based on ENO2 (Hsa)
- mapk3 (mitogen-activated protein kinase 3): marker via orthology, IEA based on MAPK3 (Hsa)
- spp1 (secreted phosphoprotein 1): implicated via orthology, IEA based on SPP1 (Hsa)
- ncor2 (nuclear receptor corepressor 2): marker via orthology, IEA based on NCOR2 (Hsa)
- dnmt3ba (DNA methyltransferase 3 beta, duplicate a): marker via orthology, IEA based on DNMT3B (Hsa)
- kras (KRas proto-oncogene, GTPase): implicated via orthology, IEA based on KRAS (Hsa)
- birc5b (baculoviral IAP repeat containing 5b): marker via orthology, IEA based on BIRC5 (Hsa)
- hrasb (HRas proto-oncogene, GTPase b): marker via orthology, IEA based on HRAS (Hsa)
- erap1b (endoplasmic reticulum aminopeptidase 1b): marker via orthology, IEA based on ERAP1 (Hsa)
- dre-mir-152 (microRNA 152): implicated via orthology, IEA based on MIR152 (Hsa)
- dnmt3bb.2 (DNA methyltransferase 3 beta, tandem duplicate b.2): marker via orthology, IEA based on DNMT3B (Hsa)
- igfbp3 (insulin like growth factor binding protein 3): marker via orthology, IEA based on IGFBP3 (Hsa)
- erbb3b (erb-b2 receptor tyrosine kinase 3b): marker via orthology, IEA based on ERBB3 (Hsa)
- grb2b (growth factor receptor bound protein 2b): marker via orthology, IEA based on GRB2 (Hsa)
- timp4.3 (TIMP metallopeptidase inhibitor 4, tandem duplicate 3): marker via orthology, IEA based on TIMP4 (Hsa)
- msh3 (mutS homolog 3 (E. coli)): implicated via orthology, IEA based on MSH3 (Hsa)
- fgfr2 (fibroblast growth factor receptor 2): implicated via orthology, IEA based on FGFR2 (Hsa)
- erbb2 (erb-b2 receptor tyrosine kinase 2): marker via orthology, IEA based on ERBB2 (Hsa)
- wnt4 (wingless-type MMTV integration site family, member 4): marker via orthology, IEA based on WNT4 (Hsa)
- si:ch73-383l1.1 (si:ch73-383l1.1): marker via orthology, IEA based on ERBB4 (Hsa)
- ptk2ab (protein tyrosine kinase 2ab): marker via orthology, IEA based on PTK2 (Hsa)
- pik3r1 (phosphoinositide-3-kinase, regulatory subunit 1 (alpha)): implicated via orthology, IEA based on PIK3R1 (Hsa)
- ccnb1 (cyclin B1): marker via orthology, IEA based on CCNB1 (Hsa)
- aurkb (aurora kinase B): marker via orthology, IEA based on AURKB (Hsa)
- rassf1 (Ras association domain family member 1): implicated via orthology, IEA based on RASSF1 (Hsa)
- pole (polymerase (DNA directed), epsilon): implicated via orthology, IEA based on POLE (Hsa)
- wnt4b (wingless-type MMTV integration site family, member 4b): marker via orthology, IEA based on WNT4 (Hsa)
- dnmt3bb.3 (DNA methyltransferase beta, tandem duplicate b.3): marker via orthology, IEA based on DNMT3B (Hsa)
- gsk3bb (glycogen synthase kinase 3 beta, genome duplicate b): marker via orthology, IEA based on GSK3B (Hsa)
- tp53 (tumor protein p53): implicated via orthology, IEA based on Tp53 (Rno) | marker via orthology, IEA based on TP53 (Hsa)
- erap1a (endoplasmic reticulum aminopeptidase 1a): marker via orthology, IEA based on ERAP1 (Hsa)
- inhbaa (inhibin subunit beta Aa): marker via orthology, IEA based on INHBA (Hsa)
- dnmt3bb.1 (DNA methyltransferase 3 beta, tandem duplicate b.1): marker via orthology, IEA based on DNMT3B (Hsa)
- cdh13 (cadherin 13, H-cadherin (heart)): implicated via orthology, IEA based on CDH13 (Hsa)

Further genes annotated to more specific terms (24):
- im:7151449 (im:7151449)
- ebag9 (estrogen receptor binding site associated antigen 9)
- rca2.2 (regulator of complement activation group 2 gene 2)
- angpt2b (angiopoietin 2b)
- angpt2a (angiopoietin 2a)
- arid1aa (AT-rich interaction domain 1Aa)
- gpx3 (glutathione peroxidase 3)
- axin2 (axin 2 (conductin, axil))
- tgfbr3 (transforming growth factor, beta receptor III)
- brca2 (BRCA2 DNA repair associated)
- irf1b (interferon regulatory factor 1b)
- tsg101a (tumor susceptibility 101a)
- rrm2 (ribonucleotide reductase M2 polypeptide)
- rca2.1 (regulator of complement activation group 2 gene 1)
- angpt1 (angiopoietin 1)
- si:ch73-217n20.1 (si:ch73-217n20.1)
- pdcd10a (programmed cell death 10a)
- ptges (prostaglandin E synthase)
- foxo3b (forkhead box O3b)
- foxo3a (forkhead box O3A)
- bet1l (Bet1 golgi vesicular membrane trafficking protein like)
- arid1ab (AT-rich interaction domain 1Ab)
- tsg101b (tumor susceptibility 101b)
- pdcd10b (programmed cell death 10b)
